# regulation of activin receptor signaling pathway

Organism: Xenopus laevis
Source: Gene Ontology annotations
Aspect: biological process
Evidence codes: IMP mutant phenotype; ISA sequence alignment

Any process that modulates the frequency, rate or extent of the activity of any activin receptor signaling pathway.

Genes annotated directly (2):
- fkbp1a.L (FKBP prolyl isomerase 1A L homeolog): acts upstream of or within, ISA PMID:11341768
- gtf2ird1.S (GTF2I repeat domain containing 1 S homeolog): acts upstream of or within, IMP PMID:11937490

Further genes annotated to more specific terms (7):
cer1.S, pou5f3.3.L, dand5.L, fgf9.S, gdf3.S, dand5.S, pou5f3.2.L

Identifier: GO:0032925
Synonyms: regulation of activin receptor signalling pathway
Parent terms: is a regulation of transmembrane receptor protein serine/threonine kinase signaling pathway
Regulates: regulates activin receptor signaling pathway
Child terms with annotated genes: negative regulation of activin receptor signaling pathway (5); positive regulation of activin receptor signaling pathway (1); regulation of nodal signaling pathway (3)
